Organism: Mus musculus
Source: Gene Ontology annotations
Aspect: biological process
Evidence codes: IMP mutant phenotype

Genes annotated directly (1):
- Ascl1 (achaete-scute family bHLH transcription factor 1): acts upstream of or within, IMP (occurs in telencephalon ventricular layer) PMID:9876181

GO term: regulation of timing of subpallium neuron differentiation
The process controlling the timing and/or rate at which a relatively unspecialized cell in the subpallium acquires features of a neuron. The subpallium is the base region of the telencephalon.
Identifier: GO:0060165
Parent terms: is a regulation of timing of neuron differentiation; part of subpallium development
